Factor: KLF5 (KLF transcription factor 5)
Species: Homo sapiens
Database: ChIP-Atlas target genes
Method: ChIP-seq peaks within 1 kb of the transcription start site, averaged over public experiments; at most 1,000 genes are listed

Genes ranked by mean peak score (1000):
HM13, RPL27, CTNNA1, SELENOW, TUBB2A, KMT2A, MYL12B, AVPI1, S100A2, TET3, DST, TCF3, KNTC1, MRPS22, EIF3M, FKBP9, KAT6A, RTF2, HSPE1-MOB4, HSPE1, HSPD1, TRAK1, CLPB, MAP1LC3C, GET4,
ERLIN2, PRKAB2, CHD1L, ICE1, PPP5D1P, CALM3, IQCH, AAGAB, PSMF1, STK17B, IQANK1, SACK1H, SNAP29, PI4KA, WASF2, LARP1, RNF34, CD55, SDE2, HPCAL1, SYT8, CFL1, SNAPC3, MED20, BYSL,
ZBTB37, TMBIM1, NDRG1, MTRNR2L2, S100A4, FASTKD4, POLK, CERT1, DDX5, MTHFD1, MTRNR2L8, UNC13D, ICMT, PSMD9, HPD, ZNF335, USP32, UBC, DENR, EFNB2, PDXDC1, FBXO33, EVI5L, IQGAP3, TMEM200B,
TPM3, C1orf159, GOLGA3, PRKCI, RALBP1, PUF60, SLC25A45, AHCYL2, SLC15A4, SRPRA, LAMB3, PCMT1, MAZ, WIZ, RRP15, ENDOV, EIF1, NRAS, SCFD1, TOB2, C19orf33, KLF3, LAMTOR1, AGAP11, LRFN4,
ERBB2, FBH1, ANKRD16, VGLL4, NCOA3, TRIM37, PERP, WASHC2A, JUP, PSMD2, TXNDC11, PICALM, PPP2R5B, DDB2, RAC1, RNASEH1, RNF19A, ATRIP, SLPI, ADAP1, RBX1, TMEM222, SOS1, CCDC97, HARBI1,
ATG13, WASHC2C, PPP1R35, ITGB1BP1, CPSF3, AMZ2, WDFY2, SPA17, SIAE, LAMA3, SLC33A1, USP31, UBA52, FOXN2, NDUFAF6, PKM, RPS14, CDC20, CYBC1, CLTC, SPACA9, AK8, RIOK3, NTAQ1, BRPF1,
H2BC11, PTDSS1, MTERF3, MINDY2, H2AC11, RHBDF1, NFKBIL1, ATP6V1G2, WDR43, RAB11A, BAIAP2, CDK19, AMD1, NACC1, RNF223, PRDX1, MMUT, CENPQ, ATXN1L, POR, SYT7, TSC1, GFI1B, NABP1, DRAP1,
C11orf68, CALCOCO1, FOSL1, DOK7, CUEDC1, USP35, KCTD21, ZMPSTE24, TATDN1, NDUFB9, LLGL2, STRA8, METTL2A, DLG2, SNRNP200, PPIB, CLUH, DSP, AK7, SLC35E2A, HEBP2, EIF4A3, RAB11FIP1, RCE1, PPP1R21,
TEAD1, TMEM126B, ECT2, BTBD10, SNX15, NOLC1, HNRNPA2B1, CBX3, USP3, CBL, PKP2, SRP68, HEATR5A, SPATC1L, TAGLN2, EPCAM, PDCD6, RPL22, TRNAU1AP, TRIM36, SNX8, GNB2, STMP1, AMOTL2, ZNF581,
C1orf226, TTC4, ANKRD40CL, TMSB10, VCPKMT, TPCN2, PRELID2, MOB3A, IZUMO4, RBM38, TMEM87A, HNRNPD, GANC, MZT2A, RSRP1, CDK12, PANX1, LAMTOR3, ATF7-NPFF, ATF7, FUT4, SMIM14, ELMOD2, TNIP1, ZWILCH,
RPL4, BORCS5, CTNNB1, ADD1, NUF2, IFRD2, ZFYVE1, MALL, TRIP13, BRD9, METTL23, JMJD6, ABCB6, PHF5A, ACO2, PCNT, C21orf58, PDCD6IP, CCDC77, C6orf132, CARS2, WIPI1, IPO4, TM2D1, OSBPL2,
GSPT1, ACOT7, CHMP4B, ALDH3A1, FAM177A1, MCRIP1, TES, POLG, XPO1, TMEM185B, SLC44A2, IBA57, ZNG1E, GPR146, LRATD2, FGD4, MSH5, VPS28, INKA2, DDX20, TMEM125, OSER1, SERP1, EIF2A, NHP2,
CEP55, IFT52, NOXA1, CDIPT, LUC7L2, PAK1IP1, C6orf52, SLC35E2B, YWHAQ, SEMA4B, FMN1, ACTR10, RMC1, BIRC5, HS1BP3, NRBF2, TAF6, CNPY4, SEC13, IMMT, ARAP1, PPP2CA, IFRD1, SLC25A35, ACAP2,
NELFB, TMEM41A, CLPTM1, BBS1, DNAJC9, SCAF1, H4C8, SMPD4, MZT2B, HPS3, TMEM102, LUC7L3, ITSN1, CRYZL1, RPP40, SFN, GRK6, TAOK3, CD320, ZBTB45, MYL12A, MYO9B, HAUS8, TBC1D13, ZNF805,
ATG101, TMEM52, ZNG1C, DYNC2I2, HUS1, TRAF4, TMIE, ALS2CL, DHDDS, ANXA2, MRPL55, STIP1, EPN1, RPL8, DNAJB12, ANKRD12, SPMIP4, CAP1, FBXW7, BAIAP2L1, COPS7A, RASSF7, LMNTD2, IGSF9, XPNPEP3,
ST13, PGK1, IRS2, SF3B6, FAM228B, USPL1, HMGB1, ASTL, MRPL45, SCRIB, INO80C, STK40, BZW1, KIF3C, SRRT, KDM5A, IQGAP1, TMEM265, PLD6, DAGLB, ASPSCR1, XPO6, DLGAP4, COQ8B, HHIPL1,
ROCK2, TK1, ARHGAP32, LAMP1, TENT5B, HERPUD2, FUT1, ACTR2, KIF14, CDC42, RUVBL1, TRIB1, CTCF, CEP63, ANAPC13, TMED7-TICAM2, TMED7, SRI, PAFAH1B2, TC2N, RABAC1, MARCHF8, SEC31A, MICU1, C6orf89,
EHD1, ANAPC4, ATP6V0C, ADCK5, LTBR, DPY19L4, MLH1, EPM2AIP1, TRABD, ZNF7, VPS37D, SYBU, UBE2N, AP2M1, MDM2, AKTIP, ZNF76, CCDC85C, HDAC4, ELF1, MUC1, TMPRSS4, ZNF367, SERPINI1, PDCD10,
MIB1, MRPS31, SOWAHC, SEPTIN10, NSFL1C, PCNA, OXSR1, ABCB8, DSG2, OST4, SLC50A1, AP3S1, RAD52, COMMD6, CRTC2, HIBCH, STAT3, RAB22A, B3GALT4, ANKRD36, SLC25A16, USP43, MYCBP2, MATCAP2, FBXO22,
SLC27A4, ATP5MF-PTCD1, ATP5MF, WBP4, DIAPH1, ACTB, ANKRD36C, CD82, PTRHD1, CENPO, STK38L, WHR1, DXO, NME7, BLZF1, THRAP3, TRIP4, OSBPL3, ANLN, PRMT2, CDC73, CMSS1, TADA3, ARPC4-TTLL3, ARPC4,
ATG9A, ANKZF1, RAB5B, SENP8, MYO9A, CCDC88A, PPP1CA, PINX1, CNIH1, TLN1, CREB3, TSEN54, CASKIN2, SNRPE, TIPIN, ANAPC15, NIFK, PLK3, EFEMP2, UBA6, MFSD1, NPC1, HES1, ELMO3, RALY,
SMARCD2, LSG1, RHEBL1, GDI1, SLC66A3, CCNI, COX19, DCTN2, RPS19, ZNFX1, SLC39A13, EIF4A2, VGF, SSH3, ZNF860, OSBPL10, METTL2B, CHAMP1, VAMP3, LRIG1, ZNG1F, UBE2Z, DDT, CAPN5, KLF11,
PSMG4, FBXL12, TAP1, PSMB9, S100P, RPE, GLYCTK, PLEC, SETX, RAB10, MYORG, RECQL, GOLT1B, USP12, TMEM54, PRKAG1, APH1A, ARHGEF5, C12orf75, USP15, BPHL, RPL37, ENTREP1, LATS2, DDX59,
RBBP8NL, KRI1, OTUB1, MEAK7, DHRS13, C1GALT1, SP2, MRPS18B, UACA, GMFB, LRRFIP1, RAET1L, FBXL13, ARMC10, QRICH1, NME2, CPPED1, CDS2, SIAH2, AMN1, CRYBG2, RPS7, SPTLC1, SQSTM1, GPX1,
ATAD2, URB2, TAF5L, RNF32, HIP1, FDXR, GSN, HPS5, GTF2H1, CCNT2, SKIL, WDR27, C6orf120, MICAL2, CAPRIN2, SYCE2, GSE1, TIMM50, NFU1, HEXD, ABTB1, SACS, JRKL, CCDC82, MIEN1,
RPS2, PPM1G, INO80B, FXYD3, TANK, HIBADH, INTS11, DGAT2, CPTP, FLOT1, SLC39A1, SACK1E, EFCAB14, CNOT8, ZMIZ2, PXN, LSR, CACTIN, NFKBIA, HEXIM1, FRAT2, GDF5, CEP250, ODC1, RAB1A,
PARP1, WASHC5, NSMCE2, CSNK2A2, MGAT4B, HEXIM2, HAPSTR1, KLF5, LSM14B, APRT, ZNF354A, OXR1, SLC75A1, TPT1, LRP6, GRSF1, LRP10, BCL3, SEC11A, RGPD2, RGPD1, INVS, ERP44, RPS3A, GGA1,
MTLN, SPATA33, SP4, SYVN1, MRPS14, KDM8, GSTA4, SYNCRIP, FNTB, ARHGEF35, TRMT2A, RANBP1, RIMOC1, HSPBP1, FSD1L, DDTL, SPSB2, HR, ZMYM6, NOD1, RAB3IP, CHMP3, POLE4, USP4, TBC1D14,
RBSN, KPNA2, STARD4, CUL7, MTCH2, EIF1AD, BANF1, ATG4C, KCTD5, PPP3CB, DCTN6, UVSSA, RAB33B, TARDBP, ATP5F1E, VPS72, FBXL3, PIM1, LPIN3, SH2D3C, AHCY, UBE2D1, MARCHF7, DYNLT1, THAP12,
GVQW3, PEX10, ZNF408, ARHGAP1, TOB1, RNF168, TECPR2, CINP, C11orf24, MECR, SERGEF, RNF38, TCTN1, RUBCN, NAPA, TRPV3, STYX, STX7, LPAR5, GLI4, OPTN, CCDC3, BICDL1, ZNF598, DYNLL1,
RPL41, SUGT1, FAR1, AXIN1, SMG6, PKD1, TENT5C, SMG1, SCAPER, MC1R, ORAI1, GIPC1, HCFC2, GLT8D2, MT2A, RAB5C, RPUSD4, SIRAL1, PLA2G4B, TIGD5, EEF1D, LAMTOR5, RAPGEFL1, PELATON, SRR,
CSNK1G2, YKT6, SLC20A1, ZNF438, PRELID3A, NAGK, ATG2A, PTPN1, LZTS3, BPTF, ETFBKMT, MAFK, NFKBIZ, SOD2, SLC24A1, INTS14, SND1, ZNF142, BCS1L, PPP1CC, MCM7, AP4M1, GNAI3, STK32C, ZBTB35,
NUDT16, NOTCH2NLA, ASXL1, UBE2D2, ADAM17, CNEP1R1, B4GALT7, DNAJC13, PKNOX1, CEP170B, PDHX, APIP, LMBRD1, FAAP20, PLA2G15, PPFIBP2, LRRC27, TNFAIP1, IFT20, MRPL16, RPP21, FBXO11, HNRNPL, TAMM41, MAD2L2,
FIZ1, PARP2, CERS5, MTCH1, MTHFR, DPP9, PIK3R3, ST6GALNAC2, CLCN6, C8orf33, MRPL40, HIRA, HSD17B12, GATAD2A, ANKEF1, ENTPD5, BBOF1, ZNF25, UHRF2, ANXA8, ACAD9, MARCHF6, KIF2A, NOTCH2NLC, ST3GAL4,
TMCC1, ZNRD2, RMDN3, MTMR14, PGAM5, TUT7, KCTD11, DYRK3, NARF, ZNF687, ZNF696, POLD2, MTMR12, MYH9, JPT2, RPL12, LRSAM1, MYBL1, THYN1, ACAD8, HSPH1, PSMC3, HSPA8, CEP164, CNNM4,
ZNF524, KATNA1, HNRNPUL1, YTHDF1, WDR53, FBXO45, POFUT2, CCDC7, SLC61A1, GTF2A1, POLDIP3, MTDH, COASY, GPR37, TATDN3, NSL1, NOP9, EMP1, DHRS1, IREB2, GPC1, TOM1L2, DRC3, STRADA, FAM78B,
ITGB4, PPP6R1, TRPM4, WSB1, PIP4K2B, NR4A1, TMEM116, ERP29, ZNF341, CCNL1, ADAM15, FBXO31, NCAPD2, MRPL51, MAP1LC3B, RBM28, KRAS, EDC3, DCP1A, CENPN, DYNC1I2, MFSD12, PTP4A2, CRBN, SLC29A2,
PRC1, EZR, ZKSCAN2, BBLN, SEC61B, ALG2, PPP1R13L, CCDC12, TNFAIP3, ID1, CDCA4, GUK1, SLBP, STXBP3, LOC101928764, YWHAB, RCL1, ZDHHC12, LMBR1, PPP4R3A, WDR74, DENND3, PTK6, SLC25A32, DCAF13,
ABHD2, SLC25A15, C4orf36, NMRAL1, HMOX2, DYNC2H1, CYSTM1, SETD1A, CRYBG1, RIF1, TRA2B, RUNDC1, PTGES3L-AARSD1, PTGES3L, ZCCHC4, SIRT6, CYP20A1, ANKRD24, RALGDS, SLC16A5, KLHL26, TTC23, LRRC28, CIPC, ZFAND3,
WDR59, RAB2A, PPT1, TTC31, CCDC142, DHTKD1, RAP2B, TTBK2, RRN3, BCLAF1, ATG5, OGA, ATG16L2, SHPK, CTNS, RAN, ZBTB4, PHRF1, PEPD, MRPL44, LIN52, ALDH6A1, STAU1, CRCP, UBTD1
